Organism: Xenopus tropicalis
Source: Gene Ontology annotations
Aspect: molecular function
Evidence codes: IBA biological aspect of ancestor; IEA electronic annotation

Genes annotated directly (2):
- fdps: enables, IEA; IBA
- ggps1: enables, IEA

GO term: (2E,6E)-farnesyl diphosphate synthase activity
Catalysis of the reaction: (2E)-geranyl diphosphate + isopentenyl diphosphate = (2E,6E)-farnesyl diphosphate + diphosphate.
Identifier: GO:0004337
Synonyms: farnesyl diphosphate synthase activity; farnesyl pyrophosphate synthetase activity; farnesyl-diphosphate synthase activity; geranyltranstransferase activity
Parent terms: is a prenyl diphosphate synthase activity
